# Plasma cell, Tonsil

Organism: Homo sapiens
Source: CellMarker 2.0
Tissue: Tonsil
Condition: normal

Marker genes (4):
- IRF4 (interferon regulatory factor 4): experiment (PMID 32194545)
- PRDM1 (PR/SET domain 1): experiment (PMID 32194545)
- SDC1 (syndecan 1): reported as CD138; experiment (PMID 33741932)
- XBP1 (X-box binding protein 1): experiment (PMID 32194545)

Cell Ontology: CL:0000786
Papers: FB5P-seq: FACS-Based 8-Prime End Single-Cell RNA-seq for Integrative Analysis of Transcriptome and Antigen Receptor Repertoire in B and T Cells. Frontiers in immunology 2020 (PMID 32194545) | Multiplexed histology analyses for the phenotypic and spatial characterization of human innate lymphoid cell. Nature communications 2021 (PMID 33741932)
